Set: Vascular Diseases
Species: Homo sapiens
Database: Enrichr library GeDiPNet 2023
Set type: genes associated with a disease
Resource: http://gedipnet.bicnirrh.res.in/

Genes (68):
ABO, F5, SH2B3, UTRN, LPA, TRIM5, MYL9, CNTN3, VIT, RBFOX1, SOD2, BMP8A, CNOT4, MTHFR, UBAC2, HDAC9, UGDH-AS1, PDYN-AS1, PAQR8, PPP4R2, TLR10, PTPN11, PPIEL, LGALS3, DAB2IP,
FEZ1, LPL, AHR, SLC12A3, ADM2, PKD2, WWOX, OPN4, SYTL3, EFHC1, OSBPL10, TCF7L2, GOT1, COL4A1, ATXN2, HGF, MYLK, BMP2, EPO, CELSR2, RILPL2, TNF, MTHFD1L, PPP2R2C, LRRTM4,
CYP1A1, CREB3L1, CDKN2B-AS1, CNNM1, MMP3, TRAM2, TIMP1, PKN2-AS1, FBLN5, VKORC1, UGDH, NDUFB9, TNIK, GCG, MACF1, NSMCE1, ALDH2, ZYG11B
